Organism: Homo sapiens
Source: Harmonizome dataset GeneSigDB Published Gene Signatures
Set type: PubMedID
Association: gene-PubMedID associations by PubMedID of publication reporting gene signature
Measurement: association by data aggregation

Genes (24):
- AIP (AHR interacting HSP90 co-chaperone)
- ARF4 (ARF GTPase 4)
- DHDH (dihydrodiol dehydrogenase)
- DPP6 (dipeptidyl peptidase like 6)
- EIF4E (eukaryotic translation initiation factor 4E)
- GATA3 (GATA binding protein 3)
- IDH3G (isocitrate dehydrogenase (NAD(+)) 3 non-catalytic subunit gamma)
- KCNJ8 (potassium inwardly rectifying channel subfamily J member 8)
- KTN1 (kinectin 1)
- KYNU (kynureninase)
- LAMB2 (laminin subunit beta 2)
- LAMC1 (laminin subunit gamma 1)
- MAOA (monoamine oxidase A)
- NUCB2 (nucleobindin 2)
- NUMA1 (nuclear mitotic apparatus protein 1)
- PBX1 (PBX homeobox 1)
- PGK1 (phosphoglycerate kinase 1)
- PMP22 (peripheral myelin protein 22)
- PPP1CC (protein phosphatase 1 catalytic subunit gamma)
- PRKAR1A (protein kinase cAMP-dependent type I regulatory subunit alpha)
- TAGLN2 (transgelin 2)
- THBS1 (thrombospondin 1)
- TRIP12 (thyroid hormone receptor interactor 12)
- VCAM1 (vascular cell adhesion molecule 1)

Gene list: 15637295-Table6
Study: PMID:15637295
Link: http://genesigdb.org/genesigdb/signaturedetail.jsp?signatureId=15637295-Table6
